Set: Vidarabine
Species: Homo sapiens
Database: Enrichr library IDG Drug Targets 2022
Set type: protein targets of a drug or compound
Resource: https://drugcentral.org/

Genes (9):
- ADCY5 (adenylate cyclase 5)
- AHCY (adenosylhomocysteinase)
- DCK (deoxycytidine kinase)
- DGUOK (deoxyguanosine kinase)
- DPP4 (dipeptidyl peptidase 4)
- POLA1 (DNA polymerase alpha 1, catalytic subunit)
- PRPS1 (phosphoribosyl pyrophosphate synthetase 1)
- RRM1 (ribonucleotide reductase catalytic subunit M1)
- RRM2 (ribonucleotide reductase regulatory subunit M2)
